# ICD10:I456

Organism: Homo sapiens
Source: DISEASES (Jensen lab), knowledge channel; confidence from 1 to 5

Genes annotated directly (1):
- PRKAG2 (protein kinase AMP-activated non-catalytic subunit gamma 2): confidence 5, MedlinePlus
